# pcbp1

Organism: Homo sapiens
Source: Harmonizome dataset GeneRIF Biological Term Annotations
Set type: biological term
Association: gene-biological term associations from literature-supported statements describing functions of genes
Measurement: association by literature curation

poly(rC) binding protein 1. This intronless gene is thought to have been generated by retrotransposition of a fully processed PCBP-2 mRNA. This gene and PCBP-2 have paralogues (PCBP3 and PCBP4) which are thought to have arisen as a result of duplication events of entire genes. The protein encoded by this gene appears to be multifunctional. It along with PCBP-2 and hnRNPK corresponds to the major cellular poly(rC)-binding protein. It contains three K-homologous (KH) domains which may be involved in RNA binding. This encoded protein together with PCBP-2 also functions as translational coactivators of poliovirus RNA via a sequence-specific interaction with stem-loop IV of the IRES and promote poliovirus RNA replication by binding to its 5'-terminal cloverleaf structure. It has also been implicated in translational control of the 15-lipoxygenase mRNA, human Papillomavirus type 16 L2 mRNA, and hepatitis A virus RNA. The encoded protein is also suggested to play a part in formation of a sequence-specific alpha-globin mRNP complex which is associated with alpha-globin mRNA stability. [provided by RefSeq, Jul 2008] (NCBI Entrez Gene Database, 5093)

Genes (11):
PCBP1, PTBP1, MAVS, DOHH, TP63, POLH, PCBP2, THAP11, CD44, AR, RACK1
